Relations of Homo sapiens BEX5 in curated interaction databases, through Pathway Commons

BEX5 interacts with A2ML1 (BioGRID) [PMID 33961781]; AGR2 (BioGRID) [PMID 30575818]; ALOXE3 (BioGRID) [PMID 33961781]; AMD1 (BioGRID) [PMID 33961781]; BFSP2 (IntAct/BioGRID) [PMID 32296183]; COPS7B (IntAct/BioGRID) [PMID 32296183]; CPA4 (BioGRID) [PMID 33961781]; CRK (IntAct/BioGRID) [PMID 25814554]; DMWD (IntAct) [PMID 32814053]; ELAVL4 (IntAct) [PMID 32814053]; EMILIN1 (IntAct/BioGRID) [PMID 25416956, 31515488]; FARS2 (IntAct/BioGRID) [PMID 32296183]; FGFR3 (IntAct) [PMID 32814053]; FKBP1A (IntAct) [PMID 32814053]; FOXD4L3 (IntAct/BioGRID) [PMID 32296183]; GNG13 (IntAct/BioGRID) [PMID 32296183]; GOLGA8F (IntAct/BioGRID) [PMID 25416956]; GOLGA8G (IntAct) [PMID 25416956]; GSN (IntAct) [PMID 32814053]; GTF3C3 (IntAct) [PMID 32814053]; HAUS3 (BioGRID) [PMID 33961781]; IL37 (BioGRID) [PMID 33961781]; ING3 (IntAct/BioGRID) [PMID 32296183]; LSM1 (IntAct/BioGRID) [PMID 32296183]; MAGEA8 (IntAct/BioGRID) [PMID 25416956, 29892012, 31515488].
BEX5 interacts with MORF4L1 (IntAct/BioGRID) [PMID 32296183]; MORF4L2 (IntAct/BioGRID) [PMID 32296183]; NDUFAB1 (IntAct/BioGRID) [PMID 32296183]; NF2 (IntAct) [PMID 32814053]; PACRGL (IntAct/BioGRID) [PMID 32296183]; S100P (BioGRID) [PMID 33961781]; SDR9C7 (BioGRID) [PMID 33961781]; SERPINA12 (BioGRID) [PMID 33961781]; SPRED1 (IntAct) [PMID 32814053]; TARDBP (IntAct) [PMID 32814053]; TRAF3IP2 (BioGRID) [PMID 33961781].